Human enterovirus 71 HZ08/Hangzhou/2008 full_polyprotein 1..2193
Homo sapiens, Enrichr library Virus-Host PPI P-HIPSTer 2020

Set type: human proteins that interact, or are predicted to interact, with a virus or viral protein
Resource: http://phipster.org/

Genes (65):
- AP2A1 (adaptor related protein complex 2 subunit alpha 1)
- APP (amyloid beta precursor protein)
- ATM (ATM serine/threonine kinase)
- ATP1B1 (ATPase Na+/K+ transporting subunit beta 1)
- BAG3 (BAG cochaperone 3)
- BRCA1 (BRCA1 DNA repair associated)
- C2 (complement C2)
- CD46 (CD46 molecule)
- CD55 (CD55 molecule (Cromer blood group))
- CD8A (CD8 subunit alpha)
- CDK2 (cyclin dependent kinase 2)
- CFH (complement factor H)
- CSMD1 (CUB and Sushi multiple domains 1)
- CSMD3 (CUB and Sushi multiple domains 3)
- CSNK2A1 (casein kinase 2 alpha 1)
- CUL1 (cullin 1)
- DIAPH1 (diaphanous related formin 1)
- EGFR (epidermal growth factor receptor)
- ELAVL1 (ELAV like RNA binding protein 1)
- EP300 (EP300 lysine acetyltransferase)
- EVL (Enah/Vasp-like)
- EZR (ezrin)
- FASLG (Fas ligand)
- FLNA (filamin A)
- FN1 (fibronectin 1)
- GRB2 (growth factor receptor bound protein 2)
- GSK3B (glycogen synthase kinase 3 beta)
- HSPA5 (heat shock protein family A (Hsp70) member 5)
- ICAM1 (intercellular adhesion molecule 1)
- ITGA4 (integrin subunit alpha 4)
- LILRB1 (leukocyte immunoglobulin like receptor B1)
- LILRB2 (leukocyte immunoglobulin like receptor B2)
- MASP2 (MBL associated serine protease 2)
- NMT1 (N-myristoyltransferase 1)
- NPM1 (nucleophosmin 1)
- PEX3 (peroxisomal biogenesis factor 3)
- PFAS (phosphoribosylformylglycinamidine synthase)
- PLCG1 (phospholipase C gamma 1)
- RB1 (RB transcriptional corepressor 1)
- RBL1 (RB transcriptional corepressor like 1)
- RBL2 (RB transcriptional corepressor like 2)
- SFN (stratifin)
- SQSTM1 (sequestosome 1)
- SRC (SRC proto-oncogene, non-receptor tyrosine kinase)
- SRPK2 (SRSF protein kinase 2)
- STAT1 (signal transducer and activator of transcription 1)
- STAT3 (signal transducer and activator of transcription 3)
- SUMO2 (small ubiquitin like modifier 2)
- SVEP1 (sushi, von Willebrand factor type A, EGF and pentraxin domain containing 1)
- TARS1 (threonyl-tRNA synthetase 1)
- TERF1 (telomeric repeat binding factor 1)
- TERF2 (telomeric repeat binding factor 2)
- TP53 (tumor protein p53)
- TRIB3 (tribbles pseudokinase 3)
- TRIM28 (tripartite motif containing 28)
- UBC (ubiquitin C)
- UBD (ubiquitin like modifier D)
- VARS1 (valyl-tRNA synthetase 1)
- VCAM1 (vascular cell adhesion molecule 1)
- YWHAB (tyrosine 3-monooxygenase/tryptophan 5-monooxygenase activation protein beta)
- YWHAE (tyrosine 3-monooxygenase/tryptophan 5-monooxygenase activation protein epsilon)
- YWHAG (tyrosine 3-monooxygenase/tryptophan 5-monooxygenase activation protein gamma)
- YWHAH (tyrosine 3-monooxygenase/tryptophan 5-monooxygenase activation protein eta)
- YWHAQ (tyrosine 3-monooxygenase/tryptophan 5-monooxygenase activation protein theta)
- YWHAZ (tyrosine 3-monooxygenase/tryptophan 5-monooxygenase activation protein zeta)
